Organism: Homo sapiens
Source: MSigDB 2026.2.Hs, GO biological process

Members (24):
AKR1D1, CYP19A1, CYP1A1, CYP1A2, CYP1B1, CYP24A1, CYP27A1, CYP27B1, CYP39A1, CYP3A4, CYP46A1, CYP7A1, FGF23, HSD11B1, HSD17B11, HSD17B6, SCARF1, SNX17, SPP1, SRD5A1, SRD5A2, STS, SULT1E1, YWHAH

Set: GOBP_STEROID_CATABOLIC_PROCESS
steroid catabolic process
Exact source: GO:0006706
